TP53 Regulates Transcription of Cell Death Genes
Homo sapiens, miEAA, miRPathDB Reactome mature

microRNAs (16):
- hsa-miR-504-5p
- hsa-miR-629-5p
- hsa-miR-624-3p
- hsa-miR-5003-5p
- hsa-miR-200b-3p
- hsa-miR-125a-5p
- hsa-miR-125b-5p
- hsa-miR-892b
- hsa-miR-92a-1-5p
- hsa-miR-34a-5p
- hsa-miR-200c-3p
- hsa-miR-429
- hsa-miR-376c-3p
- hsa-miR-323a-3p
- hsa-miR-21-5p
- hsa-miR-2861
